# branched-chain amino acid metabolic process

Organism: Arabidopsis thaliana
Source: Gene Ontology annotations
Aspect: biological process
Evidence codes: IEA electronic annotation

The chemical reactions and pathways involving amino acids containing a branched carbon skeleton, comprising isoleucine, leucine and valine.

Genes annotated directly: involved in, IEA (7):
ATBCAT-5, BCAT-1, BCAT7, BCAT4, AT1G50110, BCAT-2, BCAT3

Further genes annotated to more specific terms (46):
- IIL1 (isopropyl malate isomerase large subunit 1)
- IPMI1 (isopropylmalate isomerase 1)
- AT2G30660 (ATP-dependent caseinolytic (Clp) protease/crotonase family protein)
- AT4G29120 (6-phosphogluconate dehydrogenase family protein)
- AT4G31810 (ATP-dependent caseinolytic (Clp) protease/crotonase family protein)
- ETFBETA (electron transfer flavoprotein beta)
- AT2G43090 (Aconitase/3-isopropylmalate dehydratase protein)
- AT1G71170 (6-phosphogluconate dehydrogenase family protein)
- AT5G34780 (thiamine diphosphate-binding fold (THDP-binding) superfamily protein)
- IMD2 (isopropylmalate dehydrogenase 2)
- CSR1 (chlorsulfuron/imidazolinone resistant 1)
- IMD3 (isopropylmalate dehydrogenase 3)
- DIN4 (Transketolase family protein)
- AT3G60510 (ATP-dependent caseinolytic (Clp) protease/crotonase family protein)
- ALDH6B2 (aldehyde dehydrogenase 6B2)
- ETFQO (electron-transfer flavoprotein:ubiquinone oxidoreductase)
- AT1G14810 (semialdehyde dehydrogenase family protein)
- AT2G26800 (Aldolase superfamily protein)
- AT3G20390 (endoribonuclease L-PSP family protein)
- CHY1 (beta-hydroxyisobutyryl-CoA hydrolase 1)
- OMR1 (L-O-methylthreonine resistant 1)
- AT3G23940 (dehydratase family)
- MAML-4 (methylthioalkylmalate synthase-like 4)
- MCCA (methylcrotonyl-CoA carboxylase alpha chain)
- AT1G06550 (ATP-dependent caseinolytic (Clp) protease/crotonase family protein)
- MAM1 (methylthioalkylmalate synthase 1)
- AT5G09300 (thiamine diphosphate-binding fold (THDP-binding) superfamily protein)
- AT1G21400 (thiamine diphosphate-binding fold (THDP-binding) superfamily protein)
- AT1G21540 (AMP-dependent synthetase and ligase family protein)
- MCCB (3-methylcrotonyl-CoA carboxylase)
- AT4G20930 (6-phosphogluconate dehydrogenase family protein)
- VAT1 (VALINE-TOLERANT 1)
- BCDH BETA1 (branched-chain alpha-keto acid decarboxylase E1 beta subunit)
- IMS1 (2-isopropylmalate synthase 1)
- IVD (isovaleryl-CoA-dehydrogenase)
- AT3G24360 (ATP-dependent caseinolytic (Clp) protease/crotonase family protein)
- IMS2 (2-isopropylmalate synthase 2)
- AT1G71180 (6-phosphogluconate dehydrogenase family protein)
- AT2G31810 (ACT domain-containing small subunit of acetolactate synthase protein)
- AT1G80555 (Isocitrate/isopropylmalate dehydrogenase family protein)
- AT4G13360 (ATP-dependent caseinolytic (Clp) protease/crotonase family protein)
- IMD1 (isopropylmalate dehydrogenase 1)
- IPMI2 (isopropylmalate isomerase 2)
- AT3G58610 (ketol-acid reductoisomerase)
- AT4G16800 (ATP-dependent caseinolytic (Clp) protease/crotonase family protein)
- AT2G30650 (ATP-dependent caseinolytic (Clp) protease/crotonase family protein)

Identifier: GO:0009081
Synonyms: branched chain family amino acid metabolism
Parent terms: is a amino acid metabolic process; is a carboxylic acid metabolic process
Child terms with annotated genes: L-leucine metabolic process (25); branched-chain amino acid biosynthetic process (24); branched-chain amino acid catabolic process (27)
